Organism: Danio rerio
Source: Alliance of Genome Resources disease annotations
Evidence codes: IEA electronic annotation

Associated genes (1):
- ifngr1l (interferon gamma receptor 1-like): implicated via orthology, IEA based on IFNGR1 (Hsa)

Disease: immunodeficiency 27B
A primary immunodeficiency disease characterized by residual cellular responses to IFNG in vitro and recurrent, moderately severe infections with environmental mycobacteria or bacillus Calmette-Guerin that has material basis in heterozygous mutation in the IFNGR1 gene on chromosome 6q23.3.
Identifier: DOID:0111956
Synonyms: autosomal dominant mendelian susceptibility to mycobacterial diseases due to partial IFNgammaR1 deficiency; autosomal dominant mendelian susceptibility to mycobacterial diseases due to partial interferon gamma receptor 1 deficiency; autosomal dominant MSMD due to partial IFNgammaR1 deficiency; autosomal dominant MSMD due to partial interferon gamma receptor 1 deficiency; IFNGR1 deficiency, autosomal dominant; IMD27B
Parent terms: is a autosomal dominant disease; is a primary immunodeficiency disease
